PAFAH2
Homo sapiens, Harmonizome dataset Pathway Commons Protein-Protein Interactions

platelet-activating factor acetylhydrolase 2, 40kDa. This gene encodes platelet-activating factor acetylhydrolase isoform 2, a single-subunit intracellular enzyme that catalyzes the removal of the acetyl group at the SN-2 position of platelet-activating factor (identified as 1-O-alkyl-2-acetyl-sn-glyceryl-3-phosphorylcholine). However, this lipase exhibits a broader substrate specificity than simply platelet activating factor. Two other isoforms of intracellular platelet-activating factor acetylhydrolase exist, and both are multi-subunit enzymes. Additionally, there is a single-subunit serum isoform of this enzyme. [provided by RefSeq, Jul 2008] (NCBI Entrez Gene Database, 5051)

Link: http://www.ncbi.nlm.nih.gov/gene/5051
Set type: interacting protein
Association: protein-protein associations from low-throughput or high-throughput protein-protein interaction data
Measurement: association by data aggregation

Genes (3):
HNF1A, HNF4A, TAF1
